Organism: Homo sapiens
Source: Harmonizome dataset WikiPathways Pathways 2014
Set type: pathway

Genes (38):
ACTA1 ACTA2 ACTC1 ACTG1 ACTN2 ACTN3 ACTN4 DES DMD MYBPC1 MYBPC2 MYBPC3 MYH3 MYH6 MYH8 MYL1 MYL2 MYL3 MYL4 MYL9 MYOM1 NEB TCAP TMOD1 TNNC1
TNNC2 TNNI1 TNNI2 TNNI3 TNNT1 TNNT2 TNNT3 TPM1 TPM2 TPM3 TPM4 TTN VIM

Gene set: Striated Muscle Contraction(Homo sapiens)
Link: http://www.wikipathways.org/instance/WP383_r80200
